Cell type: vascular leaf primordium, shoot system meristem
Species: Oryza sativa
Database: Plant Cell Marker DataBase
Plant Ontology: PO:0000017
Tissue: shoot system meristem

Markers, experimental evidence (2):
- LOC_Os01g68000: PMID 16461585
- LOC_Os06g39640: PMID 12000455
